Gene list: smg6
Organism: Homo sapiens
Source: Harmonizome dataset GeneRIF Biological Term Annotations
Set type: biological term
Association: gene-biological term associations from literature-supported statements describing functions of genes
Measurement: association by literature curation
SMG6 nonsense mediated mRNA decay factor. This gene encodes a component of the telomerase ribonucleoprotein complex responsible for the replication and maintenance of chromosome ends. The encoded protein also plays a role in the nonsense-mediated mRNA decay (NMD) pathway, providing the endonuclease activity near the premature translation termination codon that is needed to initiate NMD. Alternatively spliced transcript variants encoding distinct protein isoforms have been described. [provided by RefSeq, Feb 2014] (NCBI Entrez Gene Database, 23293)

Genes (5):
HBB, SMG5, SMG6, SMG7, UPF1
